# interleukin-12 complex

Organism: Homo sapiens
Source: Harmonizome dataset COMPARTMENTS Text-mining Protein Localization Evidence Scores
Set type: cellular component
Association: protein-cellular component associations from automated text-mining of biomedical literature
Measurement: association by text-mining

A protein complex that is composed of an interleukin-12 alpha (p35, product of the IL12A gene) and an interleukin-12 beta subunit (p40, product of the IL12B gene) and is secreted into the extracellular space. (Gene Ontology, GO_0043514)

Genes (459):
CDK5, IL12B, IL12RB1, IL23A, CDK5R1, IFNGR2, IL12RB2, IL1B, TNF, CD4, CD40, IFNGR1, CD86, IFNG, CSF2, IL10, CXCL10, CD80, CDK5R2, IL12A, IL1A, CD83, CD40LG, IL10RB, STAT4,
TAGAP, HNRNPD, EBI3, NKX2-3, REL, CCL3, TLR4, IL27, TLR2, NELFCD, DECR1, IL18RAP, IRF1, NAPSA, MOG, SH2B3, IRF5, CARD17P, STAT1, CCL5, RGS1, IL23R, CCL2, IFNA1, IL1RN,
IL18, CXCL9, IL2RB, TGFB1, CCNI, IL4, RELN, TMEM39A, IRGM, POLDIP3, CENPV, EIF3H, S100A13, NOD2, PTPN22, RPSA, IL10RA, FOXP3, CASP3, TNFRSF1B, IL18R1, TLR3, IFIH1, AKT1, MAPK1,
ANXA1, TNFSF15, CDK2, CDKAL1, CDK4, LTA, CARD9, IRF8, CCL4, RAC2, GSK3B, STAT3, HLA-C, TBX21, RFC2, LPP, ICAM1, ATG16L1, FAM167A, IL17A, TYK2, CD74, CCNH, IL4R, TNFRSF1A,
NFKB1, CLEC16A, CDK16, YTHDF3, EIF1B, ANKFN1, CEACAM21, TAFA2, CAPSL, EFHB, OR8D4, IFNB1, TLR7, SERPINA2, BTNL2, MYD88, UPK3B, SUMO4, NFKBIA, THSD4, BLTP3A, ZSCAN31, CDK18, CCL24, NOS2,
TP53, IKZF3, RAC1, IL2RG, CCL20, RAC3, SPIB, XIAP, IL2RA, PRDM1, DENND1B, CCL11, CDK7, CXCL5, TSLP, TLR9, CAST, CDK5RAP3, RFC3, IL27RA, RFC5, RFC4, TRAF3IP2, MAPT, NFKBIL1,
CASP8, LMTK1, KRT5, PPP1R1B, MPHOSPH9, CABLES1, ITGAM, IL2, GATA3, PTER, TAF5L, PJA2, ETS2, PTPN2, HRAS, UBR3, YDJC, POU2AF1, GJB5, CCR6, BLTP1, IL9, CDK2AP1, TIPE3, CXCR3,
CDK1, LCE3B, CCR7, CYBB, IFNA17, LCE3C, ADAM33, TLR5, RSAD2, ERAP1, RFC1, BCL2L1, TTBK1, NCF4, TNIP1, RETNLB, IL1R1, SYT1, ZPBP2, OASL, CXCL1, FADD, TSSK6, IFNA21, JAK2,
GJB3, TLR1, FGF1, CCL19, NOXO1, LGALS3, NFIL3, ADGRG4, DUOX1, BLK, CTLA4, TLR8, STAT6, CASP9, NKX2-1, CCL17, FAM13A, GNA12, CCR3, OAS2, DLG5, CCL13, BIRC3, FCN3, CCL8,
RYBP, STXBP6, TLR6, TNPO3, TPT1, IFNLR1, YWHAQ, CXCR2, TEN1, LTB, NGF, ELOVL6, NOX1, CSN1S1, DUOX2, TFG, ECM1, JUN, ZMIZ1, OAS1, IRAK4, CCL1, AK5, VEGFA, CCL15,
MIR187, PXK, LMTK2, PHF11, SLC11A1, FGF3, ARPC2, CXCL11, CCL22, MRC1, EGR1, HHIP, LCE3A, NOXA1, GJB4, GSTCD, MBP, LAIR2, PSD3, ZNF816, PHF1, OR51E1, CCR1, TMSB10, PAK1,
FASLG, OSTC, APPL1, HLA-A, ADGRE1, ANXA4, IL17RD, TCHH, TMEM163, ACKR3, GAPDH, HAVCR2, DEDD, FNDC3B, CDK17, ZC3H12A, PTGS2, DCX, CDK6, LCE3D, HLA-DQB1, DSC2, BACE1, IL6, TMEM123,
CCL27, BANK1, CLEC4E, SULT2B1, THADA, RELA, ICOSLG, SRC, LHFPL6, CCL4L2, COG6, BAX, IL22RA2, CDKN2A, GZMB, JAZF1, HLA-B, LCK, SUDS3, MS4A2, CCL4L1, IRAK1BP1, DSC3, PAFAH1B1, FOS,
DPP10, CCND1, OLIG3, GPRIN1, PKN1, IL1R2, HLA-DQB3, CXCL2, IRF7, LANCL1, ISG15, HSF2, DOK1, NOX4, NUMBL, NCR3, IL6R, RPP40, ORMDL3, PPP1R1A, APAF1, CCL7, CDKN2B, IFNA10, CASP7,
PTP4A3, GCHFR, SLC2A10, CD68, SOCS3, PSMC6, ADAMTSL1, FCN2, IFNA8, PILRA, TBKBP1, AKIRIN2, LAIR1, MYEF2, CLEC5A, UNC93B1, CXCR1, MIEN1, SIK2, CD46, CASP5, MNDA, IER2, NKG7, PARP1,
FLT3, CXCL3, CXCR5, CD79A, NEFH, HTR2B, LMCD1, CD69, FCN1, HLA-DRB1, MASP2, PLD4, SDF4, SLC34A1, MAPK8, ADAM21, GSDMB, MUC19, GADD45B, CXCL13, DNTT, IRF2, SOCS1, INS, KIR2DL1,
LY75, MX1, RNF114, ADAD1, TRERF1, BIRC2, RCAN3, C1QBP, IRAK3, SP9, ALK, ACTB, TNFSF8, CSF3R, CADM2, LRFN2, TGFBR1, PHACTR4, NUTM1, CSF1R, SP4, IFNA13, MAP2K1, HSD17B8, BRMS1,
TNFSF4, CXCL6, SAMD9L, MT1M, JAK1, BRMS1L, PAX4, IFNA2, PSMB3, PCNA, ACTG1, VCAM1, CASP10, CACNA1D, FBXL19, RAD1, KIF21B, STRBP, NEK4, TGM6, CXCL12, PLVAP, MAP2K3, CX3CL1, MRPL41,
CCNY, KIR3DL2, PDE11A, KCNK12, APP, LAMP3, NUDT9, ERBB2, C5
